# ATPase inhibitor activity

Organism: Xenopus tropicalis
Source: Gene Ontology annotations
Aspect: molecular function
Evidence codes: IBA biological aspect of ancestor; IEA electronic annotation; ISS sequence or structural similarity

Binds to and stops, prevents or reduces an ATP hydrolysis activity.

Genes annotated directly (4):
- fnip1 (folliculin interacting protein 1): enables, IBA
- atp5if1 (ATP synthase inhibitory factor subunit 1): enables, IEA; ISS; IBA
- fnip2 (folliculin interacting protein 2): enables, IBA
- pln (phospholamban): enables, IEA; IBA

Identifier: GO:0042030
Synonyms: adenosinetriphosphatase inhibitor
Parent terms: is a molecular function inhibitor activity
